MBD6 (methyl-CpG binding domain protein 6)
Homo sapiens, ChEA3 tissue library, breast

Content: genes co-expressed with the factor in samples of this tissue

Co-expressed genes (300):
RGL2, CSAD, TMEM198B, AP1G2, NPIPA1, CLK2, PCED1A, SRRM2, LENG8, WBP1, SNRNP70, GABBR1, PRR12, D2HGDH, PLXNB1, SLC25A29, APBB3, PTOV1, DTX3, TNFRSF14, TTLL3, PILRB, MZF1, TNK2, TRPM4,
GIGYF1, CNKSR1, TSC2, SYNGAP1, RUSF1, CLASRP, ATN1, STK36, EVL, NBEAL2, SGSM2, R3HDM2, ZMIZ2, AGAP6, FAAH, CAMTA2, INTS3, NPIPB3, MAN2C1, EPS8L1, NPIPB5, ZNF467, ZNF862, AKAP17A, FBRS,
IDUA, CPLX1, FAM193B, LRCH4, ECHDC2, PRR36, DVL3, ZNF692, PIGQ, AHSA2P, TEPSIN, KDM4B, NISCH, MLPH, HDAC7, KMT2B, CCNL2, SGSH, CHKB-CPT1B, INPPL1, CTDSP1, NUMA1, FHIP2B, CRACR2B, MAPK8IP3,
MAN2A2, IFT140, TELO2, ZNF444, RHOT2, RHBDF1, HSF4, TPCN1, MYO15B, CLCN7, ZBTB7B, AC093838.4, AKAP8L, CHKB, TMEM175, CAMSAP3, CDK5RAP3, SLC35E2B, RERE, IKBKB, TMC4, SPPL2B, DMPK, SHC2, ROGDI,
AC138969.4, CPT1B, LTBP3, WASH3P, ENGASE, IRF3, ANAPC2, ATG4B, POLL, WDR6, STAT6, PNPLA7, SYVN1, WASH2P, PCGF3, TBC1D17, TAF1C, RING1, MAU2, NPDC1, RNF44, PARP6, NHSL3, INO80E, PIDD1,
PHKA2, SYMPK, CABIN1, ARHGAP33, P4HTM, PNKP, RP11-231C14.4, WASH7P, ZNF316, PHF12, NFATC4, GGA1, ULK1, RBM6, RHPN1, TMEM259, YPEL3, TNRC18, RAB11FIP3, CIRBP, DNAJC4, LZTR1, NEIL1, CISH, ATF6B,
PBX2, SGSM3, BICRA, TSPOAP1, SH3GLB2, MLLT6, RP11-384K6.6, SIGIRR, USP21, POLM, THBS3, LMF1, USP20, MT-ND4, GAK, ZNF213, CH17-5A7.1, NOXA1, ZSCAN18, EML3, METTL25B, JMJD7-PLA2G4B, PPIL2, SCAMP4, SIX5,
TMEM8B, MGRN1, LZTS2, AGAP9, CYBC1, PLA2G6, MT-CYB, PTPN23, MUC1, PLEKHH3, ZMAT1, OBSL1, HDAC6, NFIC, TRIM3, CERS4, TAFAZZIN, CRIP2, HOOK2, KAT2A, CRIPAK, BICDL2, BBS1, HEXD, CCDC97,
ZBTB48, BCAM, MATCAP1, SLC49A3, VPS9D1, LAMA5, ACAP3, PKD1P6, ZNF865, KMT2D, MICALL2, MTMR9LP, WDR90, DCAF8, GTF2IP20, RABEP2, ADCY6, MTA1, RP11-1212A22.4, TUBGCP6, SIDT2, ACIN1, GRK2, PLA2G4B, FBXW4,
E4F1, CFAP44, RFNG, AGAP5, DENND4B, RP11-274B21.3, PABPC1L, ANO8, ARHGEF1, MCF2L, HDAC10, INTS11, CCDC159, MIB2, SLC12A7, TP53I11, CSNK1D, TRMT2A, POFUT2, PIP5K1C, DMAP1, HMG20B, STK11IP, TYK2, TEAD3,
DPP7, FAM156B, YJU2B, ARHGAP1, PLXNA3, RAB40C, MYL5, CUL9, ATXN2L, TLE5, FIZ1, PPP6R2, ZC3H3, MIDN, RNF31, PPOX, FAM157A, MT-ND6, PAN2, MAST2, AC005077.14, REPIN1, CDAN1, C1orf159, SETD1B,
PKD1, PHF1, CICP14, FASTK, PPP1R16A, VASH1, RBCK1, AGAP4, RP11-949J7.8, FBXO46, DHX58, CALCOCO1, GDI1, AGER, MED25, WASH6P, NCOR2, KCTD13, NPIPA7, PACS2, RTEL1-TNFRSF6B, CENPT, VPS39, GRAMD1A, SMARCC2
